Factor: HEY2 (hes related family bHLH transcription factor with YRPW motif 2)
Species: Homo sapiens
Database: GTRD 20.06
Method: at least one ChIP-seq meta-cluster of the factor in the promoter, -1000 to +100 bp from the transcription start site

Bound genes (80):
AC012307.1 ACSL1 AIMP2 AL356488.2 AMPD3 AP005202.1 ARNT2 CCDC162P CCNC CDK5R1 CDS1 CELSR1 COQ8A E2F6 EML6 ENSG00000111850 ENSG00000249307 ENSG00000250519 ENSG00000282501 EXOSC3 FANCA FIP1L1 GAS2L3 HDHD5 HDHD5-AS1
HERC1 IFT140 IL23R JAKMIP1 JAKMIP1-DT KLHDC4 LINC01460 LINC02248 LPIN1 LRRC14B MIR592 MT-RNR1 MT-TA MT-TC MT-TF MT-TN MT-TP MT-TY MTA3 MTCH1 MYBPC1 MYLK3 MYRIP NAA38 NUDT15
PDE1C PDYN-AS1 PIK3IP1 PMS2 PPP1R12B PRRC2A PRUNE2 PTMA PTP4A3 PYGO1 RBM24 RBPJ RNA5S12 ROCK1P1 RPL24 RPL7AP35 RPS7 RTN4R RUNX1T1 SCARNA2 SDK1 STIM1 TANC1 TCF7L1 TMCC2
TMEM204 TMEM70 TNK2 YAP1 ZNF563
